microRNA set: molecular function (GO:0003674)
Species: Rattus norvegicus
Database: miEAA, GO Annotations indirect mature

microRNAs (32):
- rno-let-7d-5p
- rno-miR-192-5p
- rno-miR-434-3p
- rno-miR-222-3p
- rno-miR-9a-5p
- rno-miR-429
- rno-miR-133a-3p
- rno-miR-200a-3p
- rno-miR-672-5p
- rno-miR-29c-3p
- rno-miR-151-5p
- rno-miR-29b-3p
- rno-miR-27a-3p
- rno-miR-181c-5p
- rno-miR-203a-3p
- rno-miR-378a-3p
- rno-miR-30a-5p
- rno-miR-130b-3p
- rno-miR-17-5p
- rno-miR-423-3p
- rno-miR-127-3p
- rno-miR-96-5p
- rno-miR-141-3p
- rno-miR-200c-3p
- rno-miR-101b-3p
- rno-miR-21-5p
- rno-miR-215
- rno-miR-182
- rno-miR-499-5p
- rno-miR-29a-3p
- rno-miR-20a-5p
- rno-miR-200b-3p
